cellular response to oxygen levels
Candida albicans SC5314, Gene Ontology annotations

Any process that results in a change in state or activity of a cell (in terms of movement, secretion, enzyme production, gene expression, etc.) as a result of a stimulus reflecting the presence, absence, or concentration of oxygen.

Identifier: GO:0071453
Parent terms: is a response to oxygen levels; is a cellular response to chemical stimulus
Child terms with annotated genes: cellular response to decreased oxygen levels (1)
Aspect: biological process
Evidence codes: IMP mutant phenotype

Genes annotated directly (2):
- UBR1 (E3 ubiquitin-protein ligase): acts upstream of or within, IMP PMID:30647154
- SIR2 (Sir2p): acts upstream of or within, IMP PMID:38682948

Further genes annotated to more specific terms (1):
- TYE7 (regulatory transcription factor TYE7)
